# PMC7264249-41389 2020 240 MOESM2 ESM.xls-Tab10 siG2-Down G2 Target genes-Table 10 Down-regulated Genes After GLIS2 Knockdown And Adjacent To GLIS2 Binding Sites

Organism: Homo sapiens
Source: Enrichr library Rummagene signatures
Set type: gene sets mined from supplementary tables of open-access papers
Resource: https://rummagene.com/

Labelled down (46):
- ABHD2 (abhydrolase domain containing 2, acylglycerol lipase)
- APOLD1 (apolipoprotein L domain containing 1)
- ARHGAP11A (Rho GTPase activating protein 11A)
- ARL6IP1 (ARL6 interacting reticulophagy regulator 1)
- ATAD2 (ATPase family AAA domain containing 2)
- CDCP1 (CUB domain containing protein 1)
- CHAC1 (ChaC glutathione specific gamma-glutamylcyclotransferase 1)
- CLSPN (claspin)
- DHCR7 (7-dehydrocholesterol reductase)
- ELK3 (ETS transcription factor ELK3)
- EPHB3 (EPH receptor B3)
- FGD4 (FYVE, RhoGEF and PH domain containing 4)
- GAN (gigaxonin)
- GBX1 (gastrulation brain homeobox 1)
- GEM (GTP binding protein overexpressed in skeletal muscle)
- GRHL3 (grainyhead like transcription factor 3)
- HYLS1 (HYLS1 centriolar and ciliogenesis associated)
- ISOC1 (isochorismatase domain containing 1)
- KCNS3 (potassium voltage-gated channel modifier subfamily S member 3)
- LAMP3 (lysosome associated membrane protein 3)
- LRRC8B (leucine rich repeat containing 8 VRAC subunit B)
- MBOAT1 (membrane bound glycerophospholipid O-acyltransferase 1)
- MED28 (mediator complex subunit 28)
- MKI67 (marker of proliferation Ki-67)
- MKLN1 (muskelin 1)
- MND1 (meiotic nuclear divisions 1)
- MYBL1 (MYB proto-oncogene like 1)
- NCAPG2 (non-SMC condensin II complex subunit G2)
- RAB5B (RAB5B, member RAS oncogene family)
- SCAMP2 (secretory carrier membrane protein 2)
- SLC1A4 (solute carrier family 1 member 4)
- SLC29A1 (solute carrier family 29 member 1 (Augustine blood group))
- SLC35D1 (solute carrier family 35 member D1)
- SLC7A5 (solute carrier family 7 member 5)
- SNTB2 (syntrophin beta 2)
- SPEN (spen family transcriptional repressor)
- STARD4 (StAR related lipid transfer domain containing 4)
- STC2 (stanniocalcin 2)
- TGFBR3 (transforming growth factor beta receptor 3)
- TGM2 (transglutaminase 2)
- TMEM97 (transmembrane protein 97)
- UBE2N (ubiquitin conjugating enzyme E2 N)
- UBE2NL (ubiquitin conjugating enzyme E2 N like (gene/pseudogene))
- USP37 (ubiquitin specific peptidase 37)
- VSIG10 (V-set and immunoglobulin domain containing 10)
- WASF2 (WASP family member 2)

Study: PMC7264249
